glucoside transmembrane transporter activity
Rattus norvegicus, Gene Ontology annotations

Enables the transfer of glucosides from one side of a membrane to the other. Glucosides are glycosides in which the sugar group is a glucose residue.

Identifier: GO:0042947
Parent terms: is a carbohydrate derivative transmembrane transporter activity
Child terms with annotated genes: alpha-glucoside transmembrane transporter activity (2)
Aspect: molecular function
Evidence codes: ISO sequence orthology

Genes annotated directly (1):
- Slc50a1 (solute carrier family 50 member 1): enables, ISO

Further genes annotated to more specific terms (2):
- Slc5a1 (solute carrier family 5 member 1)
- Slc5a2 (solute carrier family 5 member 2)
